Gene list: SCH 58261
Species: Homo sapiens
Database: Harmonizome dataset DGIdb Drug Targets 2026
Link: https://dgidb.org/results?searchType=drug&searchTerms=SCH 58261
Set type: drug
Association: protein-drug associations by data aggregation and curation
Measurement: association by data aggregation

Genes (7):
ADORA2B, ADORA1, ADORA3, ADORA2A, ALOX15, HSD17B10, CYP3A4
